Organism: Mus musculus
Source: miEAA, miRTarBase mature

microRNAs (4):
- mmu-miR-466i-3p
- mmu-miR-362-3p
- mmu-miR-329-3p
- mmu-miR-125b-5p

microRNA set: Vps4b
